Set: Leprosy
Organism: Homo sapiens
Source: Harmonizome dataset CTD Gene-Disease Associations
Set type: disease
Association: gene-disease associations by manual literature curation
Measurement: association by literature curation
A chronic granulomatous infection caused by MYCOBACTERIUM LEPRAE. The granulomatous lesions are manifested in the skin, the mucous membranes, and the peripheral nerves. Two polar or principal types are lepromatous and tuberculoid. (Experimental Factor Ontology, EFO_0001054)
Link: http://ctdbase.org/detail.go?type=disease&acc=MESH:D007918

Genes (12):
- PACRG (parkin coregulated)
- RAB32 (RAB32, member RAS oncogene family)
- LTA (lymphotoxin alpha)
- TLR1 (toll like receptor 1)
- TLR2 (toll like receptor 2)
- PRKN (parkin RBR E3 ubiquitin protein ligase)
- LPRS (Leprosy, susceptibility to 1)
- LPRS6 (Leprosy, susceptiblity to, 6)
- IL23R (interleukin 23 receptor)
- CCDC88B (coiled-coil and HOOK domain protein 88B)
- SLC11A1 (solute carrier family 11 member 1)
- BATF3 (basic leucine zipper ATF-like transcription factor 3)
